Organism: Homo sapiens
Source: KEA3, mentha library
Content: binding partners from mentha

Interacting proteins (25):
CDC37, HSP90AA1, MYH8, CDK5, LRRK2, NEDD4L, INCENP, OTX2, MYH4, AURKB, FKBP5, H3C12, USP19, BIRC5, MYH1, NEDD4, LNX1, TUBB8, DHX38, HSP90AB1, BIRC7, BRCA1, TACC2, SRPK1, CENPA

Kinase: AURKC (aurora kinase C)
